PLAGL2 (PLAG1 like zinc finger 2)
Homo sapiens, TFLink, small- and large-scale evidence

Targets (4):
NCF2, SFTPC, METAP2, IGF2
